SKP1
Homo sapiens, miEAA, NPInter mature

microRNAs (137):
- hsa-miR-5195-3p
- hsa-miR-152-3p
- hsa-miR-374b-3p
- hsa-miR-34c-3p
- hsa-miR-222-3p
- hsa-miR-509-3-5p
- hsa-miR-514b-3p
- hsa-miR-145-3p
- hsa-miR-4269
- hsa-miR-154-3p
- hsa-miR-374c-5p
- hsa-miR-130b-3p
- hsa-miR-7-2-3p
- hsa-miR-19a-3p
- hsa-miR-505-3p
- hsa-miR-26a-2-3p
- hsa-miR-4282
- hsa-miR-507
- hsa-miR-576-3p
- hsa-miR-493-3p
- hsa-miR-28-3p
- hsa-miR-302c-3p
- hsa-miR-551b-3p
- hsa-miR-487a-3p
- hsa-miR-452-3p
- hsa-miR-3120-3p
- hsa-miR-519b-3p
- hsa-miR-944
- hsa-miR-508-3p
- hsa-miR-1825
- hsa-miR-2054
- hsa-miR-3666
- hsa-miR-378a-3p
- hsa-miR-4262
- hsa-miR-129-2-3p
- hsa-miR-181d-5p
- hsa-miR-301b-3p
- hsa-miR-577
- hsa-miR-569
- hsa-miR-130a-3p
- hsa-miR-4330
- hsa-miR-934
- hsa-miR-4275
- hsa-miR-889-3p
- hsa-miR-449b-3p
- hsa-miR-16-2-3p
- hsa-miR-221-3p
- hsa-miR-1224-3p
- hsa-miR-181c-3p
- hsa-miR-4295
- hsa-miR-18b-5p
- hsa-miR-181b-5p
- hsa-miR-4272
- hsa-miR-340-3p
- hsa-miR-548x-3p
- hsa-miR-519c-3p
- hsa-miR-4735-5p
- hsa-miR-589-3p
- hsa-miR-106a-3p
- hsa-miR-18a-3p
- hsa-miR-3159
- hsa-miR-1264
- hsa-miR-30c-1-3p
- hsa-miR-519a-3p
- hsa-miR-374a-3p
- hsa-miR-1185-5p
- hsa-miR-500a-3p
- hsa-miR-892c-3p
- hsa-miR-655-3p
- hsa-miR-148a-3p
- hsa-miR-875-3p
- hsa-miR-371a-3p
- hsa-miR-148b-3p
- hsa-miR-128-3p
- hsa-miR-30e-3p
- hsa-miR-570-3p
- hsa-miR-498-5p
- hsa-miR-7-1-3p
- hsa-miR-4274
- hsa-miR-19b-2-5p
- hsa-miR-3126-3p
- hsa-miR-151b
- hsa-miR-139-3p
- hsa-miR-520a-3p
- hsa-miR-450b-3p
- hsa-miR-4291
- hsa-miR-767-3p
- hsa-miR-525-3p
- hsa-miR-301a-3p
- hsa-miR-181a-3p
- hsa-miR-510-5p
- hsa-miR-582-3p
- hsa-miR-466
- hsa-miR-541-3p
- hsa-miR-485-3p
- hsa-miR-597-5p
- hsa-miR-513c-5p
- hsa-miR-557
- hsa-miR-410-3p
- hsa-miR-2278
- hsa-miR-382-3p
- hsa-miR-30a-3p
- hsa-miR-548c-3p
- hsa-miR-2053
- hsa-miR-449a
- hsa-miR-3145-3p
- hsa-miR-1205
- hsa-miR-369-3p
- hsa-miR-433-3p
- hsa-miR-942-5p
- hsa-miR-1233-3p
- hsa-miR-19b-1-5p
- hsa-miR-891b
- hsa-miR-198
- hsa-miR-454-3p
- hsa-miR-29a-3p
- hsa-miR-34a-3p
- hsa-miR-2276-3p
- hsa-miR-338-3p
- hsa-miR-584-5p
- hsa-miR-20a-3p
- hsa-miR-3143
- hsa-miR-30b-3p
- hsa-miR-592
- hsa-miR-30d-3p
- hsa-miR-26a-1-3p
- hsa-miR-3125
- hsa-miR-195-3p
- hsa-miR-142-3p
- hsa-miR-660-5p
- hsa-miR-509-3p
- hsa-miR-3148
- hsa-miR-4676-3p
- hsa-miR-769-3p
- hsa-miR-3180-3p
- hsa-miR-4307
- hsa-miR-600
